Disease: ectodermal dysplasia 7
Species: Homo sapiens
Database: Rat Genome Database disease ontology annotations
Description: A pure hair and nail ectodermal dysplasia that has material basis in homozygous or compound heterozygous mutation in the KRT74 gene on chromosome 12q13.13.
Identifier: DOID:0111660
Synonyms: ECTD7; ectodermal dysplasia 7, hair/nail type
Parent terms: is a autosomal recessive disease; is a pure hair and nail ectodermal dysplasia
Evidence codes: IAGP association of genotype and phenotype

Genes annotated directly (1):
- KRT74 (keratin 74): IAGP from OMIM
